# regulation of chylomicron remodeling

Organism: Danio rerio
Source: Gene Ontology annotations
Aspect: biological process
Evidence codes: IEA electronic annotation

Any process that modulates the rate, frequency, or extent of chylomicron remodeling. Chylomicron remodeling is the acquisition, loss or modification of a protein or lipid within a chylomicron, including the hydrolysis of triglyceride by lipoprotein lipase and the subsequent loss of free fatty acid.

Genes annotated directly (1):
- angptl3 (angiopoietin like 3): involved in, IEA

Identifier: GO:0090318
Synonyms: regulation of chylomicron remodelling
Parent terms: is a regulation of cellular component organization; is a regulation of multicellular organismal process
Regulates: regulates chylomicron remodeling
